NELL2 (Homo sapiens): relations recorded in MSigDB transcription factor motif sets

NELL2 has its expression controlled by E2F1; E2F4; NR1H3; RB1; RORA; RXRB; SP1; STAT3; TFDP1; TFDP2; VSX1; ZEB1; ZIC1; ZIC2; ZIC3.